Organism: Drosophila melanogaster
Source: TransmiR v3, ChIP-seq

Level 1: binding at a predicted promoter (113):
dme-mir-306 dme-mir-4975 dme-mir-14 dme-mir-4912 dme-mir-1005 dme-mir-2b-2 dme-mir-9c dme-mir-986 dme-mir-2b-1 dme-mir-4951 dme-mir-4978 dme-mir-2283 dme-mir-8 dme-mir-4914 dme-mir-92b dme-mir-9b dme-mir-11 dme-mir-954 dme-mir-2492 dme-mir-9382 dme-mir-4948 dme-mir-2498 dme-mir-310 dme-mir-4969 dme-mir-4965
dme-mir-991 dme-mir-311 dme-mir-9388 dme-mir-184 dme-mir-318 dme-mir-4962 dme-mir-313 dme-mir-4940 dme-bantam dme-mir-4918 dme-mir-4955 dme-mir-988 dme-mir-2282 dme-mir-9379 dme-mir-967 dme-mir-34 dme-mir-9373 dme-mir-281-2 dme-mir-998 dme-mir-277 dme-mir-275 dme-mir-10404 dme-mir-4958 dme-mir-9378 dme-mir-190
dme-mir-4974 dme-mir-994 dme-mir-4956 dme-mir-4984 dme-mir-9374 dme-mir-281-1 dme-mir-4949 dme-mir-4987 dme-mir-3643 dme-mir-12 dme-mir-9384 dme-mir-307a dme-mir-4957 dme-mir-9377 dme-mir-2281 dme-mir-2493 dme-mir-282 dme-mir-312 dme-mir-79 dme-mir-13b-2 dme-mir-276a dme-mir-4967 dme-mir-9380 dme-mir-1006 dme-mir-1013
dme-mir-33 dme-mir-305 dme-mir-4954 dme-mir-965 dme-mir-278 dme-mir-9371 dme-mir-4985 dme-mir-4943 dme-mir-283 dme-mir-1012 dme-mir-4953 dme-mir-2a-1 dme-mir-3644 dme-mir-7 dme-mir-4980 dme-mir-4972 dme-mir-375 dme-mir-304 dme-mir-92a dme-mir-279 dme-mir-2a-2 dme-mir-2489 dme-mir-992 dme-mir-252 dme-mir-970
dme-mir-308 dme-mir-4913 dme-mir-2500 dme-mir-3642 dme-mir-1003 dme-mir-4964 dme-mir-1010 dme-mir-284 dme-mir-4977 dme-mir-4968 dme-mir-980 dme-mir-999 dme-mir-996

Transcription factor: Spt5
